Factor: GABPA (GA binding protein transcription factor subunit alpha)
Organism: Homo sapiens
Source: ChIP-Atlas target genes
Method: ChIP-seq peaks within 1 kb of the transcription start site, averaged over public experiments; at most 1,000 genes are listed

Genes ranked by mean peak score (1000):
JRK, RPS7, DMAP1, MRPL44, TIGD1, EIF4E2, SF3A3, MTIF2, KLHL20, NUF2, MRPL20, NMNAT1, LZIC, SEC22B, YKT6, SNAP47, JMJD4, MTOR, RRP15, GTF2H2C, GTF2H2C_2, MUL1, GTF2H2, YIPF2, TIMM29,
USP30, TMCO1, MED18, ALG10B, DCP1A, MED23, ZNF721, PIGG, DNAJC24, DCDC1, SF3B6, FAM228B, SSR2, SNRPE, RARS1, AQR, INTS1, ZNF165, MRPL3, MRPS31, INTS12, GSTCD, MRPL16, RPL29, BRF2,
RPF2, MRPL24, RUVBL1, C5orf34, TTC4, TRMT10C, IPO4, WDR24, NUP107, USPL1, HMGB1, GALK2, COPS2, NME1-NME2, NME1, NDUFS3, KBTBD4, GRPEL2, KHDC4, VPS45, GTF3C3, COMMD2, MRPL53, NSA2, GFM2,
ALG10, SMG8, SNIP1, SSBP1, CCAR2, TOP3B, VPS25, CCZ1B, RPF1, STOML2, CDK5RAP1, ZC3HC1, PPIL1, RPS20, C6orf89, MRPS21, MFAP3, FAM114A2, INSIG2, GTF2H3, EIF2B1, THOC5, VMA12, POLDIP2, PSMB4,
STX16, C1orf74, MRPL21, IGHMBP2, SRBD1, KCTD5, TACO1, TMEM208, FBXL9P, EYA3, HNRNPA1L2, MTMR9, SLC33A1, LSM5, C18orf21, TMEM101, TOMM22, IDH3B, PPIP5K2, GIN1, MRPS34, EME2, NR1H2, LYPLA2, FBXL18,
UTP11, MRPS10, FRA10AC1, RBM28, TPRKB, ZKSCAN4, WDR36, STK36, RNF25, PRRG2, NOSIP, PSMD11, SLF1, KIAA0825, ZCCHC9, NAA20, ALKBH3, MRPL33, C19orf53, DNAJC14, EBNA1BP2, CFAP57, RER1, MORN1, SDHAF3,
DDX1, UTP3, MRPS18C, HELQ, KRR1, DDX18, AP3S2, SKIC2, NELFE, TTC14, UQCC4, SRP19, TFB2M, CNST, CDKL3, RPL37, MCRS1, MITD1, TAF13, TUT1, TMEM230, FBXW9, RSPH3, LRRC47, TAF1C,
AAR2, FAM149B1, ECD, TRIM16, TVP23B, SZT2, MED8, ADPRS, POLR2C, ZNF251, FCF1, AREL1, TEFM, UNC50, COA5, ZNF846, DPM3, ZSCAN25, ZNF26, MRPL28, NFKBIL1, ATP6V1G2, C10orf88, KNSTRN, NOC3L,
UTP23, LTN1, SLX9, SDAD1, TPRG1L, MAGOH, STYXL1, SLC39A13, MTF1, INO80B, RIOK1, CAGE1, ZNF740, CSAD, TMEM222, SCO1, ADPRM, TATDN3, NSL1, SNRNP200, MPHOSPH10, MCEE, ZNF485, TFIP11, EPN1,
TIMMDC1, NDUFB3, HYCC2, ZNF3, NUDT1, MRM2, UBL5, EDC4, AURKAIP1, DCAF10, RPE, SUMO1, ZKSCAN1, CGGBP1, RPS6KC1, BMS1, C3orf38, CCDC137, NUP54, APPL2, TOMM6, THUMPD3, OVCA2, EMC4, TRIP4,
EIF3G, METTL6, EAF1, MRPS23, TAF12, PIK3R4, MANBAL, DNAJC25-GNG10, DNAJC25, UBE4A, TPM3, ZBTB43, PPIH, GPS2, SNRPB, EDC3, GOLGB1, PSMC1, PRPF18, PIGM, SF3B4, PSMC4, DPM2, IPPK, PDCD2,
PDCD6, SIRT6, ANKRD24, CARS1, SECISBP2, POMP, CTR9, SMG7, SCRN3, CIRSR, TUFM, SH2B1, OTUD7B, PSMF1, UGGT1, UQCC1, TIMM23, MVB12A, POLL, DPCD, YME1L1, PSMG3, ERCC3, SMUG1, MTERF1,
SMN2, SMN1, DCUN1D5, PPIL3, NIF3L1, SDHD, DDOST, B3GAT3, FBXO38, SNRPB2, ATG16L1, PIK3CA, RPL30, ZDHHC4, KDM4D, CWC15, RFXANK, BORCS8, NR1H3, ACP2, PPAN-P2RY11, PPAN, UBL7, SCNM1, LYSMD1,
RFC2, TRMU, ZBED8L, MED6, PRKAG1, RPS21, HIKESHI, TTF1, OGFOD2, SLC30A6, SEC14L1, RSL1D1, DBNL, USP39, C2orf68, TMEM161B, ZMPSTE24, ZNF684, RPS6, CCDC71, HARS2, HARS1, EXD2, NCSTN, COPA,
PSMA6, COPS9, PSMB7, GNAI2, ZNF599, ZNF550, STX4, NUP214, PPP1R11, POLR1B, CDC16, SCAND1, RTF2, SLC39A3, DPH7, METTL17, SART1, RALA, TRUB2, COQ4, PRPF3, PDCD11, ATP5MK, ZNF696, MDM4,
TMEM234, EIF3I, SERP1, EIF2A, TTC1, ZNF805, ZNF623, OXNAD1, DPH3, MAPKAP1, TSSK6, NDUFA13, ZBTB45, SEC11A, WDR70, MED15, EIF3CL, EIF3C, TBL3, ZNF235, SAR1B, PRPF6, SDHAF2, CPSF7, TMEM69,
ERLEC1, ASB3, PRKAR1B, YRDC, TMEM38A, SMIM7, C1orf122, GDAP1, YIPF3, POLR1C, HSPBP1, EXOSC4, CACYBP, SLIRP, ALKBH1, NDUFB7, TMUB2, ZSWIM3, ACOT8, EXOC1, PARG, USF1, NUP155, TBC1D22A, TNFAIP1,
IFT20, KNOP1, ZNF134, CCNT1, MMUT, CENPQ, BOD1L1, RTEL1, SFSWAP, PHB2, ZNF461, SLX1B, SLX1A, BOLA2B, BOLA2, EIF3M, TATDN1, NDUFB9, TSR1, SGSM2, CLNS1A, NDUFB5, MRPL47, TTC17, UBLCP1,
CSTF2T, EIF3H, METTL9, METTL2B, RSL24D1, FBXW2, ZNF530, TMEM68, TGS1, NOL10, RAB11A, MAK16, NGDN, VPS53, EXOSC3, LARP4, WDR11, BOLA2-SMG1P6, CLASRP, SEC61G, TIGD6, HMGXB3, FKBP1A, FRS2, DHX36,
ZC3H13, REXO4, TSC2, NTHL1, GNAI3, CSNK2A1, SLC71A2, PCYT1A, YBEY, MCM3AP, KIF22, ADSL, COA6, MRPL27, EME1, RAB5C, DHX8, POLR2K, RPL34, TRAIP, ROMO1, NFS1, AGGF1, NIP7, COG8,
TMEM33, WDR3, GDAP2, PPID, ARID3B, MTRF1, PSMD6, ZNF343, NSUN6, OGFOD1, NUDT21, SLC35E1, FARSA, SPAG8, DR1, ZNF776, SEC13, TSLIG1, RBBP4, SF3B2, PSMD9, HPD, ZNF410, SYF2, KAT8,
TWNK, MRPL43, ISY1-RAB43, ISY1, WDR26, SRP14, ELAC2, ZNF622, FUBP3, LLPH, NACA, VIRMA, YJU2, TMEM128, TIPRL, TOMM70, LNP1, COG3, DCTN3, GLRX5, GFM1, BCAS2, SLC35H1, CSTPP1, ZNF202,
BBS10, ZBTB26, TSSC4, TRMT112, SPSB3, PRDX5, TSNAX, ARIH2, NUP153, YAE1, ZNF45, RPS26, METTL3, DNAJB6, MRPS22, DDX46, TMA7, CCDC51, LMAN2, COPS7A, PARL, DHX33, CTU1, RUVBL2, GYS1,
PRKAB1, CCNC, TRAPPC4, RPS25, COX7A2, UQCRQ, GDF9, POLR2H, DPH2, TNKS, ZNF596, E2F4, SHQ1, NOL12, GATB, SNF8, SLC25A46, SRFBP1, WRAP73, ZFPL1, CDCA5, RRS1, ZBTB6, CAP1, ZSCAN9,
WDR48, SCN11A, KLHDC4, GNL2, NDUFS1, EEF1B2, FAM91A1, HAUS6, LAMTOR3, RNF20, SLC24A1, INTS14, DRG2, THAP6, TUBGCP6, ZNF133, UBOX5, FASTKD5, HEMK1, WDR37, SLC25A44, FAM8A1, ASB6, TSG101, ING4,
ITGB3BP, EFCAB7, DIAPH3, BRIX1, PARS2, PEX16, CHCHD2, PRSS27, ANKRD42, ARPC3, VTA1, NMBR, CCZ1, FANCI, LUC7L2, FMC1-LUC7L2, FMC1, ZNF830, CCT6B, SMU1, PEX12, TOGARAM1, KLHL28, SNRPD1, MRPS18A,
SLC52A2, FBXL6, ERCC6L2, LZTFL1, FYRD1, NSUN5, UTP6, RPL38, USP19, ZNF23, PLD3, C19orf47, CCDC9, RPL27, METTL2A, ABCF1, ZNF547, TRAPPC2B, TOR1AIP1, METTL14, GOSR2, TMEM203, NDOR1, NEK9, SRP54,
SUPT7L, SLC4A1AP, GTPBP4, NAA50, ATP6V1A, MED10, IFT70A, FAM32A, NCAPD2, MRPL51, WDR46, PFDN6, ACBD3, TNPO3, MBD1, SMIM26, KCTD2, ATP5PD, PRPF38A, ORC1, TMEM127, CIAO1, OST4, CD2BP2, PSMC3IP,
NCBP2AS2, NCBP2, DDX19A, BIN3, USE1, ZNF579, ARFGAP1, DPY19L3, UHMK1, TOPBP1, TF, COX10, RPL18A, RRP12, POLRMT, FANCM, SLC35A3, NUDCD3, TIMM10B, ARFIP2, URM1, EIF2B2, ZNF772, SRA1, WDR27,
C6orf120, GEMIN6, RARS2, ORC3, BABAM1, FBXO22, PALB2, DCTN5, OSBPL11, ZNHIT2, LARS1, ITGB1BP1, CPSF3, TNRC6A, GOLGA3, ELP6, PRPF4, CDC26, ZBTB11, TMEM258, FEN1, SLC71A3P, EIF3F, ZNF875, ZNF513,
FBXW11, SUPT16H, MINDY3, PRKCSH, ODAD3, ZNF668, ZNF646, ZNF266, ZNF226, REXO5, ERI2, MAN2C1, TMA16, TOMM5, MTPN, LUZP6, NOC2L, PAFAH1B2, SYMPK, FOXA3, MED17, MIEF1, PSMD14, RPL26L1, RPS27,
IPO7, CHCHD5, NME7, BLZF1, RPL8, DDX56, C8orf33, SELENOH, DDX21, RPS5, MFN1, ADAM17, PIBF1, DIS3, ZNF324B, PRADC1, CCT7, ASXL1, MYL5, ATP5ME, COX16, APMAP, BPGM, UBE2G2, KAT5,
EIF2S1, ATP6V1D, SASS6, MTMR14, DZIP3, CIP2A, THAP5, DNAJB9, MAP3K13, RPL6, PNISR, ARPP19, ZNF419, WDR25, WARS1, SUGCT, MPLKIP, ZNF529, TOR1B, UBAC1, RMDN2, RPS14, PGGT1B, AGO3, NOP16,
HIGD2A, TEDC1, COX5B, STRAP, AP1B1, POLDIP3, ZNF778, COPS7B, PMPCA, ENTR1, ZNF669, KRIT1, ANKIB1, LRIF1, TM2D1, NUP35, ZNF17, POLQ, UBE3B, CSNK1G1, VPS52, RPS18, ANAPC15, SELENOK, PIH1D2,
NKAPD1, PEF1, POLR2M, SNRPC, INTS5, CHERP, CYREN, DDX42, CCDC47, MDN1, COX6A1, PCID2, CUL4A, COMMD5, ZNRD2, EIF1AD, BANF1, WDR83OS, WDR83, VPS16, PCED1A, NGRN, SDR39U1, SLC39A9, ERH,
SEC24C, TIGD4, ARFIP1, NOM1, DNTTIP2, RNMT, MIMS1, GABPA, ATP5PF, SPTY2D1, ELOF1, TRMT6, MCM8, ARLN, SGTA, PSMC2, RPS13, DPP9, WBP11, C12orf60, ZNF543, CEBPZ, ZNF791, ZNF490, SAR1A,
ZNF773, NOL7, UFC1, FAM120B, MTRF1L, UQCRH, LRRC41, ADRM1, STX10, IER2, SRPRA, MRPL1, PRR3, GNL1, WASHC3, DCAF7, PGAP3, GATAD1, ERBB2, MLEC, ORC4, MBD5, RHOT2, RPL31, OPA1,
KRABD2, C8orf76, TXNL4B, RAD51AP1, DHX38, FERRY3, SPATA2, SYNJ2BP-COX16, SYNJ2BP, PHF5A, ACO2, ELOC, UBA2, VMP1, PTRH2, FLAD1, GPN2, ZNF408, ARHGAP1, SLC15A4, MTR, NXT1, TUSC2, UBXN6, GOSR1,
RMND1, DCPH1, CCDC15, PPP4C, UBR7, GON7, NUDT5, CDC123, KTI12, ACTR2, STAU1, DDX27, PDCD7, PCBP2, ZNF221, PCNP, TBCE, STK11IP, MTBP, MRPL13, SNX29, PMPCB, SMIM15, UQCC6, TRIM4,
PPIL2, PEX6, STMP1, GPATCH8, SENP1, PFKM, RABGEF1, MCAT, XRCC4, TMEM167A, CDK11A, NIPBL, SNRPD2, QPCTL, TMEM102, ZNF227, HEATR1, DUS1L, ZNF394, CRNKL1, CFAP61, SEC31A, COX6B1, WDR55, MAPK7
